# GOBP_REGULATION_OF_ENDOTHELIAL_CELL_MATRIX_ADHESION

Organism: Mus musculus
Source: MSigDB 2026.2.Mm, GO biological process

regulation of endothelial cell-matrix adhesion

Members (8):
Rras, Dicer1, Plpp3, Rin2, Sec1, Mmp12, Fut1, Gfus

Exact source: GO:1904904
